Organism: Homo sapiens
Source: Harmonizome dataset HMDB Metabolites of Enzymes
Set type: metabolite
Association: protein-metabolite associations by manual literature curation
Measurement: association by literature curation

Genes (34):
- APOA5 (apolipoprotein A5)
- APOA1 (apolipoprotein A1)
- MTTP (microsomal triglyceride transfer protein)
- MOGAT3 (monoacylglycerol O-acyltransferase 3)
- APOB (apolipoprotein B)
- MOGAT2 (monoacylglycerol O-acyltransferase 2)
- CPT2 (carnitine palmitoyltransferase 2)
- LPL (lipoprotein lipase)
- APOE (apolipoprotein E)
- PNLIP (pancreatic lipase)
- CETP (cholesteryl ester transfer protein)
- LIPA (lipase A, lysosomal acid type)
- P4HB (prolyl 4-hydroxylase subunit beta)
- CPT1B (carnitine palmitoyltransferase 1B)
- MOGAT1 (monoacylglycerol O-acyltransferase 1)
- APOC3 (apolipoprotein C3)
- DGAT2 (diacylglycerol O-acyltransferase 2)
- PLB1 (phospholipase B1)
- LIPG (lipase G, endothelial type)
- DGAT1 (diacylglycerol O-acyltransferase 1)
- PNLIPRP2 (pancreatic lipase related protein 2 (gene/pseudogene))
- PNPLA3 (patatin like domain 3, 1-acylglycerol-3-phosphate O-acyltransferase)
- LIPF (lipase F, gastric type)
- LIPE (lipase E, hormone sensitive type)
- SLC27A1 (solute carrier family 27 member 1)
- CEL (carboxyl ester lipase)
- PNLIPRP1 (pancreatic lipase related protein 1)
- LIPC (lipase C, hepatic type)
- CD36 (CD36 molecule (CD36 blood group))
- CPT1A (carnitine palmitoyltransferase 1A)
- PNPLA4 (patatin like domain 4, phospholipase and triacylglycerol lipase)
- APOA4 (apolipoprotein A4)
- MGLL (monoglyceride lipase)
- CES1 (carboxylesterase 1)

Gene list: TG(20:0/22:5(7Z,10Z,13Z,16Z,19Z)/22:2(13Z,16Z))
Link: http://www.hmdb.ca/metabolites/HMDB46195
